GO term: histone H3K18 deacetylase activity, NAD-dependent
Species: Bos taurus
Database: Gene Ontology annotations
Description: Catalysis of the reaction: histone H3 N6-acetyl-L-lysine (position 18) + NAD+ + H2O = histone H3 L-lysine (position 18) + 2''-O-acetyl-ADP-D-ribose + nicotinamide. This reaction transfers an acetyl group attached to a lysine residue in H3K18 to NAD, producing nicotinamide.
Identifier: GO:0097372
Synonyms: NAD-dependent histone deacetylase activity (H3-K18 specific); NAD-dependent histone H3-K18 deacetylase activity; NAD-dependent histone H3K18 deacetylase activity
Parent terms: is a histone deacetylase activity, NAD-dependent; is a histone H3K deacetylase activity
Aspect: molecular function
Evidence codes: IBA biological aspect of ancestor; IEA electronic annotation; ISS sequence or structural similarity

Genes annotated directly (2):
- SIRT6 (sirtuin 6): enables, IEA
- SIRT7 (sirtuin 7): enables, ISS; IBA; IEA
